Organism: Mus musculus
Source: Enrichr library MGI Mammalian Phenotype 2017
Set type: genes associated with a phenotype

Genes (11):
- Uggt1 (UDP-glucose glycoprotein glucosyltransferase 1)
- Cxcl12 (C-X-C motif chemokine ligand 12)
- Rpl27a (ribosomal protein L27A)
- Lmnb2 (lamin B2)
- Gli2 (GLI-Kruppel family member GLI2)
- Ccnd2 (cyclin D2)
- Inpp4a (inositol polyphosphate-4-phosphatase, type I)
- Grid2 (glutamate receptor, ionotropic, delta 2)
- Gpr37l1 (G protein-coupled receptor 37-like 1)
- Acp2 (acid phosphatase 2, lysosomal)
- En2 (engrailed 2)

Gene set: MP:0000873 thin external granule cell layer
